Organism: Homo sapiens
Source: Rat Genome Database disease ontology annotations
Evidence codes: IAGP association of genotype and phenotype

Genes annotated directly (1):
- FBXO11 (F-box protein 11): IAGP from ClinVar; IAGP from OMIM; IAGP from ClinVar PMID:16199547; 4 more

Disease: intellectual developmental disorder with dysmorphic facies and behavioral abnormalities
An autosomal dominant intellectual developmental disorder that has material basis in heterozygous mutation in FBXO11 gene on chromosome 2p16.
Identifier: DOID:0061129
Synonyms: FBXO11-related NDD; FBXO11-related neurodevelopmental disorder; IDDFBA
Parent terms: is a autosomal dominant intellectual developmental disorder; is a syndrome; is a Facies
